Organism: Homo sapiens
Source: Harmonizome dataset CTD Gene-Disease Associations
Set type: disease
Association: gene-disease associations by manual literature curation
Measurement: association by literature curation

Genes (183):
MYC, MYCN, IFNB1, NRAS, CHEK2, MET, CDKN2A, AURKA, SEMA3B, HGF, ALK, NTRK1, ATRX, NTRK2, NBLST6, PINK1, NBLST4, NME1, CHD6, ABCB1, PHOX2B, PTPN11, RASSF5, ARID1A, ARID1B,
GNAS, BCHE, TNFSF10, NNAT, BARD1, HACE1, LIN28B, HRAS, NBLST5, KIF1B, TP53, MT-CO2, BCL2L1, GSTP1, CDKN1A, CASP3, CASP9, BCL2, BAX, CASP8, PARP1, H2AX, CHEK1, ABCC2, GDF15,
BAK1, FAS, MGMT, PMAIP1, BIRC5, CFLAR, ABCC1, TOP2A, VEGFA, CASP7, MDM2, GADD45A, TNFRSF10B, BID, IL6, GSTM1, FASLG, SERPINE1, TGFA, KAT2B, BIRC2, CYP3A5, GPX3, DDIT3, BCL2L2,
SOD2, RELA, XIAP, ERBB2, ABCG2, ATM, AKT1, RB1, NFKBIA, NFKB1, PTGS2, EPHX1, BIK, CDK2, PCNA, VCAN, BIRC3, HBEGF, JUN, CASP6, RAD51, CCND1, PRKDC, APAF1, EPO,
MPO, TNF, MAPK3, CTNNB1, MAPK1, FANCG, TCF7L2, STAT1, VIM, TXNIP, EGFR, MCL1, MKNK2, INSIG1, BRCA1, DUSP2, ALDH1A1, CDKN1B, SGK1, SERPINB2, CAT, SLC22A5, CCNB1, RBM17, TPD52L1,
CYP3A4, FOS, IFITM1, BECN1, CD44, PTGS1, SQSTM1, PHLDA1, EGR1, HMGA2, TNFSF9, TYMS, DUSP10, IL23A, RGL1, CYP2C9, GPX1, ATP7A, RARB, CDK1, PHLDA2, CASP2, MKI67, CDC25C, S100A8,
SLC31A1, TAP1, SPP1, THBS1, BBC3, ABCC3, SFN, SESN1, FANCC, BCL2L11, EPCAM, IER3, CEBPB, WEE1, TGFB1, DNMT1, XAF1, PPP1R15A, EP300, SKP2, FASN, BCL2A1, CDH1, HSPA1A, CXCL8,
HSPB1, DKK3, SESN2, SAT1, MCM4, LCN2, TFAP2A, RUNX3

Set: Neuroblastoma
A neuroblastic tumor characterized by the presence of neuroblastic cells, the absence of ganglion cells, and the absence of a prominent Schwannian stroma formation.. A common neoplasm of early childhood arising from neural crest cells in the sympathetic nervous system, and characterized by diverse clinical behavior, ranging from spontaneous remission to rapid metastatic progression and death. This tumor is the most common intraabdominal malignancy of childhood, but it may also arise from thorax, neck, or rarely occur in the central nervous system. Histologic features include uniform round cells with hyperchromatic nuclei arranged in nests and separated by fibrovascular septa. Neuroblastomas may be associated with the opsoclonus-myoclonus syndrome. (From DeVita et al., Cancer: Principles and Practice of Oncology, 5th ed, pp2099-2101; Curr Opin Oncol 1998 Jan;10(1):43-51)|A common neoplasm of early childhood arising from neural crest cells in the sympathetic nervous system, and characterized by diverse clinical behavior, ranging from spontaneous remission to rapid metastatic progression and death. This tumor is the most common intraabdominal malignancy of childhood, but it may also arise from thorax, neck, or rarely occur in the central nervous system. Histologic features include uniform round cells with hyperchromatic nuclei arranged in nests and separated by fibrovascular septa. Neuroblastomas may be associated with the opsoclonus-myoclonus syndrome (MeSH). (Experimental Factor Ontology, EFO_0000621)
Link: http://ctdbase.org/detail.go?type=disease&acc=MESH:D009447
